Elevated circulating 17-hydroxyprogesterone concentration
Homo sapiens, Human Phenotype Ontology gene annotations

An increased level of 17-hydroxyprogesterone in the blood. 17-hydroxyprogesterone is an intermediate steroid in the adrenal biosynthetic pathway from cholesterol to cortisol and is the substrate for steroid 21-hydroxylase.

Identifier: HP:0031213
Synonyms: Elevated circulating 17-hydroxyprogesterone; Elevated circulating 17-OHP
Parent terms: is a Increased circulating progesterone

Genes with this phenotype in their diseases (3):
- CYP11B1 (cytochrome P450 family 11 subfamily B member 1): Congenital adrenal hyperplasia due to 11-beta-hydroxylase deficiency (ORPHA:90795, very frequent)
- HSD3B2 (hydroxy-delta-5-steroid dehydrogenase, 3 beta- and steroid delta-isomerase 2): congenital adrenal hyperplasia due to 3-beta-hydroxysteroid dehydrogenase deficiency (OMIM:201810, 4/4); Congenital adrenal hyperplasia due to 3-beta-hydroxysteroid dehydrogenase deficiency (ORPHA:90791, frequent)
- POR (cytochrome p450 oxidoreductase): Antley-Bixler syndrome with genital anomalies and disordered steroidogenesis (OMIM:201750, 1/1); Congenital adrenal hyperplasia due to cytochrome P450 oxidoreductase deficiency (ORPHA:95699, frequent)
